Organism: Mus musculus
Source: PathWhiz, Enrichment Map gene sets
Note: members projected from human orthologs

Genes (40):
Abcc8, Abcc9, Adrb1, Atp1a1, Atp1a2, Atp1a3, Atp1b1, Atp1b2, Atp1b3, Atp2a2, Cacna1c, Cacna1g, Cacna1h, Cacna2d2, Cacnb1, Chrm2, Dlg1, Hcn4, Kcna5, Kcnd3, Kcne1, Kcne2, Kcnh2, Kcnj11, Kcnj2,
Kcnj3, Kcnj4, Kcnj5, Kcnj8, Kcnk1, Kcnq1, Prkaca, Prkar1a, Ryr2, Scn5a, Slc8a1, Snta1, Sntb1, Sntb2, Tpm2

Pathway: Pindolol Action Pathway
Identifier: PW000374
